Organism: Homo sapiens
Source: DisGeNET, curated associations
Class: Disease or Syndrome

Associated genes (6):
- ABCA4 (ATP binding cassette subfamily A member 4): score 1.00; CTD, GENOMICS_ENGLAND, ORPHANET; 1 papers
- ELOVL4 (ELOVL fatty acid elongase 4): score 0.54; ORPHANET; 1 papers
- CNGB3 (cyclic nucleotide gated channel subunit beta 3): score 0.50; CTD, ORPHANET; 1 papers
- PRPH2 (peripherin 2): score 0.34; ORPHANET; 0 papers
- PROM1 (prominin 1): score 0.31; ORPHANET; 1 papers
- ITIH2 (inter-alpha-trypsin inhibitor heavy chain 2): score 0.30; GENOMICS_ENGLAND; 1 papers

Disease: Stargardt's disease
UMLS: C0271093
